Organism: Homo sapiens
Source: Enrichr library DepMap CRISPR GeneDependency CellLines 2023
Set type: genes whose CRISPR knockout reduces the fitness of a cancer cell line
Resource: https://depmap.org/

Genes (328):
RHOT1, KDSR, SINHCAF, QRSL1, UBIAD1, SHLD2, SLC7A1, SCG5, AURKAIP1, GCN1, LSM12, H3C1, TFAP4, OR2T2, CCDC184, ZNF593, KPNA2, EIF4EBP1, ZNF506, INTS10, ERCC6L, NXT1, SCARF2, OBSL1, TMEM97,
TEKT2, SETDB1, SREBF1, TRIM61, ARTN, HSPA14, SCAF1, FLNC, MICOS10, CACNB3, STAG2, SLC39A10, BAP1, APH1A, ZFP36L2, RSAD1, FAF2, CCL5, IQCF1, CPD, XRCC1, ZNF317, MDM2, KDM5A, CPOX,
MXRA7, HJV, NRG2, CARM1, MEN1, FASN, VOPP1, SIMC1, OR2S2, NSUN5, TMSB10, CRYGD, CPAP, STARD7, C1orf56, LRRC37A2, CLK2, UNC119, SPTSSA, LMBR1L, PHF12, GJA3, H3-3B, CA5A, HDAC7,
KIAA1328, CS, CEBPD, PDS5A, TAF1D, NDUFA2, KCTD10, PAQR6, UFM1, SERPINA4, CSH2, STN1, NME2, MED19, IWS1, MEAK7, XYLT2, TNPO1, SLFNL1, UBE2S, CUEDC2, BAZ1B, ERAL1, ATP5MG, ATP23,
ZEB2, RNF44, MZT2A, DOLPP1, DYNC1LI2, KATNB1, CNOT9, TARBP1, MAP3K11, SOX9, EMC4, RAB7A, PXN, GLI4, ABHD15, CDK6, HAPLN4, CIAO2A, PEF1, MPV17L2, SIGLEC11, SH3BP5L, DYRK4, FAM186B, SLC35D1,
MCMBP, CNIH4, COX18, PTDSS1, KIF2C, ACTR1B, C16orf86, MRPL19, HAPSTR1, ARPP19, ICE2, TUSC2, RNF40, DLST, C1QBP, HOXC8, SPNS1, OST4, SLC25A10, TAF5L, HNRNPA1L2, UBE2V1, NASP, JUNB, PRRC2A,
RBM10, AKR1B15, H3C4, CMC1, TSGA10, HOXC10, DRAP1, MOG, PPP1R1A, HSD17B12, NFKBIE, TOR2A, H1-2, YJEFN3, CHRND, SLC38A2, LRRC37A3, ZFX, UBA5, ELOA, H2AC8, RHPN1, TMEM230, ZMYM2, MSL1,
YME1L1, DDN, ZFAND5, SPAG5, BCAP31, TIPRL, NDE1, DHRS13, TUBB4B, TSPYL5, TEN1, KRAS, HEATR3, PTK2, ANXA8L1, UFL1, IDH3A, BHLHE22, MTMR6, HSP90AB1, ZC3HC1, NFE2L3, KIF22, IMPDH2, MALL,
LCE3A, LAMTOR4, WFIKKN2, CCND3, CDCA3, EPC1, PEX1, PRDX2, ADSS2, FAF1, FOSL1, NISCH, GATAD2A, TUBA1A, ZAR1, TIMM8A, RNF123, GOT2, RRAGA, MRPL14, SLC15A3, MRPL9, GNAQ, GSTM3, RBM47,
INPP5B, ZDHHC20, C1QTNF4, UBAP2L, VPS39, PIGH, CENPF, CATSPERG, ADAT3, TSC22D2, CEP131, CLDN7, MGAT1, PEX6, KRTAP10-9, IRS2, SMARCD2, EEF1AKMT3, SP2, TTYH2, DUSP22, SLC35B2, DDA1, METTL17, SLC33A1,
KCNIP3, PPM1D, PDCD5, COPS9, ANAPC13, MORC2, SLC25A41, ZNF469, PFDN4, CCNT1, THEM5, OR4N2, WDR48, FCMR, EGFR, NLRP3, MARCHF9, MBTPS2, FAM229A, AQP7, ENPP7, TEDC2, NTAN1, VCPIP1, ZC3H13,
HIPK1, OGA, PCED1B, CPAMD8, H2AC25, MAGT1, RSPH9, SHISA5, ERBB2, ISYNA1, VMA21, SSBP3, COQ2, LLPH, GOLGA6B, PROCA1, RGP1, USP17L13, SCYL1, CXXC1, HOXA9, KIF18B, RCN1, CDC42SE1, ZNF253,
ENSA, CAB39, SETX, KRTAP4-3, CEP97, CCDC12, HNRNPA1, CCDC74A, HCFC1R1, HNF4G, SACK1D, FAAP20, TSFM, CENPX, NDUFS2, C18ORF21, UBR5, PARL, DDRGK1, PNKP, MEX3A, AHCYL1, FAHD2A, DDIT3, COX5B,
SUZ12, C2orf68, CHST8

Gene list: SK-RC-20
